Relations of Homo sapiens RPSA in curated interaction databases, through Pathway Commons (part 2 of 2)

RPSA interacts with PEA15 (BioGRID) [PMID 21895963]; PGD (IntAct) [PMID 28877994]; PGK1 (IntAct/HPRD) [PMID 16263121, 28877994]; PHB1 (IntAct/BioGRID) [PMID 15047060, 27025967]; PHB2 (IntAct) [PMID 28877994]; PHGDH (IntAct) [PMID 28877994]; PIAS1 (BioGRID) [PMID 34537242]; PICALM (IntAct) [PMID 28877994]; PIH1D1 (BioGRID) [PMID 28515276]; PIK3C2A (IntAct) [PMID 28877994]; PINK1 (BioGRID) [PMID 31300519]; PIP4K2A (BioGRID) [PMID 24981860]; PKM (HPRD) [PMID 16263121]; PLBD1 (IntAct) [PMID 28877994]; PLEKHA7 (IntAct) [PMID 28877994]; PLEKHG3 (IntAct) [PMID 28877994]; PLIN3 (IntAct) [PMID 28877994]; PLS1 (IntAct) [PMID 28877994]; PLS3 (IntAct) [PMID 28877994]; PNN (IntAct) [PMID 28877994]; PNO1 (BioGRID) [PMID 26344197]; POLDIP2 (IntAct) [PMID 28877994]; PON2 (IntAct) [PMID 28877994]; POP1 (BioGRID) [PMID 33961781]; POT1 (IntAct/BioGRID) [PMID 21044950].
RPSA interacts with POTEE (IntAct) [PMID 28877994]; PPA1 (IntAct) [PMID 28877994]; PPAN (BioGRID) [PMID 33961781]; PPIL4 (BioGRID) [PMID 24981860]; PPL (IntAct) [PMID 28877994]; PPME1 (IntAct) [PMID 28877994]; PPP1CA (IntAct/BioGRID) [PMID 28877994, 29669786]; PPP1CB (IntAct) [PMID 28877994]; PPP1CC (BioGRID) [PMID 30344098]; PPP1R10 (BioGRID) [PMID 24981860]; PPP1R12A (IntAct) [PMID 28877994]; PPP1R9B (IntAct) [PMID 28877994]; PPP2CB (IntAct) [PMID 28877994]; PPP2R1A (IntAct/BioGRID) [PMID 18172692, 28877994]; PRC1 (BioGRID) [PMID 31586073]; PRDM15 (BioGRID) [PMID 33961781]; PRKAB2 (IntAct) [PMID 24625528]; PRKACA (IntAct) [PMID 28877994]; PRKAG1 (IntAct) [PMID 28877994]; PRKDC (HPRD) [PMID 16263121]; PRKN (IntAct/BioGRID) [PMID 32814053, 32929329, 35256949, 35509820]; PRMT1 (IntAct/BioGRID) [PMID 28877994, 34728620]; PRMT5 (IntAct) [PMID 28877994]; PRND (HPRD) [PMID 15246873]; PRNP (BioGRID) [PMID 28759037, 28900035, 36543142].
RPSA interacts with PROCR (IntAct) [PMID 28877994]; PROS1 (BioGRID) [PMID 21988832]; PRPF8 (BioGRID) [PMID 28515276]; PRPSAP2 (IntAct) [PMID 28877994]; PRSS8 (IntAct) [PMID 28877994]; PRUNE2 (BioGRID) [PMID 22863883]; PSAT1 (HPRD) [PMID 16263121]; PSMA3 (BioGRID) [PMID 30009671]; PSMB5 (HPRD) [PMID 16263121]; PSMC5 (IntAct) [PMID 28877994]; PSMC6 (IntAct) [PMID 28877994]; PSMD11 (IntAct) [PMID 28877994]; PSMD13 (IntAct) [PMID 28877994]; PSMD6 (IntAct) [PMID 28877994]; PSMD7 (IntAct) [PMID 28877994]; PSPC1 (BioGRID) [PMID 24981860, 35271311]; PTBP1 (IntAct/BioGRID) [PMID 22863883, 28877994]; PURA (IntAct/BioGRID) [PMID 28877994, 33961781]; PURB (IntAct/BioGRID) [PMID 26186194, 28514442, 33961781]; PXN (BIND) [PMID 15163412]; QARS1 (IntAct) [PMID 28877994]; QPRT (IntAct) [PMID 28877994]; RACK1 (IntAct/BioGRID) [PMID 15047060, 22863883, 25901680, 29143818, 35271311]; RAE1 (IntAct) [PMID 28877994]; RAF1 (IntAct) [PMID 37045861].
RPSA interacts with RAI14 (IntAct) [PMID 28877994]; RALBP1 (IntAct) [PMID 28877994]; RALY (IntAct) [PMID 28877994]; RAN (IntAct) [PMID 15047060]; RARA (BioGRID) [PMID 26496610]; RARS1 (IntAct) [PMID 28877994]; RBBP5 (IntAct) [PMID 28877994]; RBM25 (BioGRID) [PMID 24981860]; RBM39 (BioGRID) [PMID 28302793, 35271311]; RBM4 (IntAct) [PMID 28877994]; RBM42 (BioGRID) [PMID 35271311]; RBM8A (BioGRID) [PMID 22939629, 35271311]; RBMX (BioGRID) [PMID 22939629]; RC3H1 (BioGRID) [PMID 30209976]; RC3H2 (BioGRID) [PMID 30209976]; RCHY1 (BioGRID) [PMID 34091597]; RCL1 (BioGRID) [PMID 24981860]; RCN1 (IntAct) [PMID 28877994]; RDX (IntAct) [PMID 28877994]; RECQL4 (BioGRID) [PMID 29229926]; REPS1 (IntAct) [PMID 28877994]; REST (BioGRID) [PMID 27976729]; RFC4 (IntAct) [PMID 28877994]; RIN3 (IntAct/BioGRID) [PMID 32552912]; RIOK1 (BioGRID) [PMID 21081503].
RPSA interacts with RIOK3 (BioGRID) [PMID 35271311]; RIPK1 (IntAct/BioGRID) [PMID 31980649]; RNF114 (IntAct/BioGRID) [PMID 21988832]; RNF2 (BioGRID) [PMID 24457600]; RNF8 (BioGRID) [PMID 22814251, 35831895]; RNH1 (IntAct) [PMID 28877994]; RP2 (IntAct) [PMID 28877994]; RPL10 (BioGRID) [PMID 22939629, 26344197, 26496610]; RPL10A (IntAct/BioGRID) [PMID 22939629, 25901680, 26344197, 29143818]; RPL10L (IntAct/BioGRID) [PMID 22939629, 25901680, 26344197, 29143818]; RPL11 (IntAct/BioGRID) [PMID 15047060, 22939629, 25901680, 26344197, 29143818, 35271311]; RPL12 (BioGRID) [PMID 22939629, 26344197]; RPL13 (IntAct/BioGRID) [PMID 22939629, 25901680, 29143818]; RPL13A (IntAct/BioGRID) [PMID 25901680, 26344197, 29143818]; RPL14 (IntAct/BioGRID) [PMID 22939629, 25901680, 26344197, 29143818]; RPL15 (IntAct/BioGRID) [PMID 22939629, 25901680, 26344197, 29143818]; RPL17 (IntAct/BioGRID) [PMID 22939629, 25901680, 29143818]; RPL18 (IntAct/BioGRID) [PMID 15047060, 22939629, 25901680, 26344197, 29143818]; RPL18A (IntAct/BioGRID) [PMID 22939629, 25901680, 26344197, 29143818]; RPL19 (IntAct/BioGRID) [PMID 22939629, 25901680, 26344197, 29143818, 33961781]; RPL21 (IntAct/BioGRID) [PMID 22939629, 25901680, 26344197, 29143818]; RPL22 (IntAct/BioGRID) [PMID 15047060, 22939629, 25901680, 26344197, 29143818]; RPL23 (IntAct/BioGRID) [PMID 22939629, 25901680, 26344197, 29143818]; RPL23A (IntAct/BioGRID) [PMID 22939629, 25901680, 26344197, 29143818, 33961781]; RPL24 (IntAct/BioGRID) [PMID 22939629, 25901680, 26344197, 29143818].
RPSA interacts with RPL26 (IntAct/BioGRID) [PMID 25901680, 29143818, 33961781]; RPL26L1 (IntAct/BioGRID) [PMID 26186194, 28514442, 33961781]; RPL27 (IntAct/BioGRID) [PMID 22939629, 25901680, 26344197, 29143818]; RPL27A (IntAct/BioGRID) [PMID 25901680, 26344197, 29143818]; RPL28 (IntAct) [PMID 25901680, 29143818]; RPL29 (IntAct/BioGRID) [PMID 22939629, 25901680, 29143818]; RPL3 (IntAct/BioGRID) [PMID 22939629, 25901680, 26344197, 29143818]; RPL30 (IntAct/BioGRID) [PMID 22939629, 25901680, 26344197, 29143818]; RPL31 (IntAct/BioGRID) [PMID 22939629, 25901680, 26344197, 29143818, 33961781]; RPL32 (IntAct/BioGRID) [PMID 22939629, 25901680, 29143818]; RPL34 (IntAct/BioGRID) [PMID 25901680, 26344197, 29143818]; RPL35 (IntAct/BioGRID) [PMID 22939629, 25901680, 26344197, 29143818]; RPL35A (IntAct/BioGRID) [PMID 25901680, 26344197, 29143818]; RPL36 (IntAct/BioGRID) [PMID 25901680, 26344197, 29143818]; RPL36A (IntAct) [PMID 25901680, 29143818]; RPL37 (IntAct) [PMID 25901680, 29143818]; RPL37A (IntAct/BioGRID) [PMID 22939629, 25901680, 26344197, 29143818]; RPL38 (IntAct/BioGRID) [PMID 25901680, 26344197, 29143818]; RPL39 (IntAct) [PMID 25901680, 29143818]; RPL4 (IntAct/BioGRID) [PMID 22939629, 25901680, 26344197, 28877994, 29143818, 35271311]; RPL41 (IntAct) [PMID 25901680, 29143818]; RPL5 (IntAct/BioGRID/HPRD) [PMID 16263121, 22939629, 25901680, 26344197, 28877994, 29143818 and 1 more]; RPL6 (IntAct/BioGRID) [PMID 22939629, 25901680, 26344197, 28877994, 29143818]; RPL7 (IntAct/BioGRID/HPRD) [PMID 15047060, 16263121, 22939629, 25901680, 26344197, 29143818]; RPL7A (IntAct/BioGRID) [PMID 15047060, 22939629, 25901680, 26344197, 29143818].
RPSA interacts with RPL7L1 (BioGRID) [PMID 33961781]; RPL8 (IntAct/BioGRID) [PMID 22939629, 25901680, 26344197, 29143818]; RPL9 (IntAct/BioGRID) [PMID 22939629, 25901680, 26344197, 29143818]; RPL9P7 (IntAct/BioGRID) [PMID 22939629, 25901680, 26344197, 29143818]; RPL9P8 (IntAct/BioGRID) [PMID 22939629, 25901680, 26344197, 29143818]; RPLP0 (IntAct/BioGRID/HPRD) [PMID 15047060, 16263121, 22939629, 26344197, 28877994]; RPLP0P6 (BioGRID) [PMID 22939629]; RPLP1 (IntAct/BioGRID) [PMID 15047060, 22939629, 26344197]; RPLP2 (BioGRID) [PMID 22939629, 26344197]; RPN1 (IntAct/BioGRID) [PMID 22939629, 28877994]; RPRD1B (IntAct) [PMID 28877994]; RPS10 (IntAct/BioGRID) [PMID 15047060, 22939629, 25901680, 26344197, 29143818, 33961781 and 1 more]; RPS11 (IntAct/BioGRID) [PMID 25901680, 26344197, 29143818, 35271311]; RPS12 (IntAct/BioGRID) [PMID 15047060, 22863883, 26344197, 29143818, 35831314]; RPS13 (IntAct/BioGRID) [PMID 15047060, 22863883, 22939629, 25901680, 26344197, 29143818]; RPS14 (IntAct/BioGRID) [PMID 22939629, 25901680, 26344197, 29143818, 35831314]; RPS15 (IntAct/BioGRID) [PMID 22939629, 25901680, 26344197, 29143818, 33961781, 35831314]; RPS15A (IntAct/BioGRID) [PMID 22939629, 25901680, 26344197, 29143818, 35831314]; RPS16 (IntAct/BioGRID) [PMID 22863883, 22939629, 25901680, 26344197, 29143818, 33961781 and 1 more]; RPS17 (IntAct/BioGRID) [PMID 22939629, 25901680, 26186194, 28514442, 29143818, 33961781 and 1 more]; RPS18 (IntAct/BioGRID) [PMID 15047060, 22863883, 25901680, 26344197, 29143818, 33961781]; RPS19 (IntAct/BioGRID) [PMID 15047060, 22939629, 24981860, 25901680, 26344197, 29143818 and 2 more]; RPS2 (IntAct/BioGRID) [PMID 22939629, 25901680, 26186194, 26344197, 28514442, 29143818 and 2 more]; RPS20 (IntAct/BioGRID) [PMID 22863883, 22939629, 25901680, 26344197, 29143818, 35831314]; RPS21 (IntAct/BioGRID/HPRD) [PMID 10079194, 16169070, 22863883, 22939629, 25901680, 26186194 and 4 more].
RPSA interacts with RPS23 (IntAct/BioGRID) [PMID 22863883, 22939629, 25901680, 26344197, 29143818, 35831314]; RPS24 (IntAct/BioGRID) [PMID 15047060, 22939629, 25901680, 29143818, 33961781]; RPS25 (IntAct/BioGRID) [PMID 22939629, 25901680, 29143818, 33961781, 35831314]; RPS26 (IntAct/BioGRID) [PMID 22939629, 25901680, 26344197, 29143818]; RPS27 (IntAct/BioGRID) [PMID 25901680, 26344197, 29143818, 35831314]; RPS27A (IntAct/BioGRID) [PMID 22939629, 25901680, 26186194, 28514442, 29143818, 33961781]; RPS27L (BioGRID) [PMID 22939629]; RPS28 (IntAct/BioGRID) [PMID 22863883, 22939629, 25901680, 29143818, 35831314]; RPS29 (IntAct/BioGRID) [PMID 22939629, 25901680, 29143818]; RPS3 (IntAct/BioGRID) [PMID 22863883, 22939629, 25901680, 26344197, 28514442, 29143818 and 2 more]; RPS3A (IntAct/BioGRID/HPRD) [PMID 15047060, 16263121, 22863883, 22939629, 25901680, 29143818 and 2 more]; RPS4X (IntAct/BioGRID/HPRD) [PMID 15047060, 16263121, 22863883, 22939629, 25901680, 26344197 and 1 more]; RPS4Y2 (BioGRID) [PMID 33961781]; RPS5 (IntAct/BioGRID) [PMID 22863883, 22939629, 25901680, 26344197, 29143818, 33961781 and 1 more]; RPS6 (IntAct/BioGRID/HPRD) [PMID 16263121, 22939629, 25901680, 26344197, 29143818, 33961781 and 1 more]; RPS7 (IntAct/BioGRID) [PMID 15047060, 22939629, 25901680, 26344197, 29143818, 35831314]; RPS8 (IntAct/BioGRID) [PMID 15047060, 22863883, 22939629, 25901680, 26344197, 29143818 and 1 more]; RPS9 (IntAct/BioGRID) [PMID 15047060, 22863883, 22939629, 25901680, 26344197, 29143818 and 1 more]; RPSA2 (BioGRID) [PMID 26186194, 28514442, 33961781]; RRBP1 (IntAct) [PMID 28877994]; RRP12 (BioGRID) [PMID 33961781]; RRS1 (IntAct/BioGRID) [PMID 28514442, 33961781]; RSBN1 (BioGRID) [PMID 33961781]; RSL1D1 (BioGRID) [PMID 33961781]; RSPRY1 (IntAct) [PMID 28877994].
RPSA interacts with RTF2 (IntAct) [PMID 28877994]; RUFY1 (BioGRID) [PMID 36282215]; SAFB (IntAct) [PMID 28877994]; SART1 (BioGRID) [PMID 24981860]; SDC4 (IntAct) [PMID 28877994]; SEC13 (IntAct) [PMID 28877994]; SEC23A (IntAct/HPRD) [PMID 16212417, 28877994]; SEC23B (IntAct) [PMID 28877994]; SEC24C (IntAct) [PMID 28877994]; SEC61B (BioGRID/HPRD) [PMID 16212417, 35271311]; SEH1L (IntAct) [PMID 28877994]; SEMA7A (IntAct) [PMID 28877994]; SEPHS1 (IntAct) [PMID 28877994]; SEPTIN2 (IntAct) [PMID 28877994]; SEPTIN7 (IntAct) [PMID 28877994]; SERF2 (HPRD) [PMID 16263121]; SERPINB1 (IntAct) [PMID 28877994]; SERPINH1 (IntAct) [PMID 28877994]; SET (IntAct) [PMID 28877994]; SETD1A (IntAct) [PMID 28877994]; SF1 (IntAct) [PMID 28877994]; SF3B1 (BioGRID) [PMID 26186194, 33961781]; SF3B2 (BioGRID) [PMID 26186194, 33961781]; SF3B5 (BioGRID) [PMID 33961781]; SFN (BioGRID) [PMID 17361185].
RPSA interacts with SFPQ (IntAct) [PMID 28877994]; SGF29 (IntAct) [PMID 28877994]; SGTA (IntAct) [PMID 28877994]; SH3GL1 (IntAct) [PMID 28877994]; SH3KBP1 (IntAct) [PMID 28877994]; SHKBP1 (IntAct) [PMID 28877994]; SIPA1L3 (IntAct) [PMID 28877994]; SIRT7 (BioGRID) [PMID 22586326]; SLBP (IntAct) [PMID 28877994]; SLC25A4 (BioGRID) [PMID 22939629]; SLC25A5 (BioGRID) [PMID 22939629]; SLC2A1 (IntAct) [PMID 28877994]; SLC2A3 (IntAct) [PMID 28877994]; SLC2A5 (IntAct/BioGRID) [PMID 21988832]; SLC3A2 (IntAct) [PMID 28877994]; SMN1 (IntAct) [PMID 28877994]; SMN2 (IntAct) [PMID 28877994]; SMPDL3B (IntAct) [PMID 28877994]; SMTN (IntAct) [PMID 28877994]; SMURF2 (BioGRID) [PMID 33961781]; SNAI1 (BioGRID) [PMID 29331416]; SNRNP70 (IntAct/BioGRID) [PMID 28877994, 29802200]; SNU13 (BioGRID) [PMID 22939629]; SNW1 (IntAct) [PMID 28877994]; SNX9 (IntAct) [PMID 28877994].
RPSA interacts with SOD1 (IntAct) [PMID 32814053]; SORBS1 (IntAct) [PMID 28877994]; SORBS2 (IntAct) [PMID 28877994]; SORBS3 (IntAct) [PMID 28877994]; SORD (IntAct) [PMID 28877994]; SOX2 (BioGRID) [PMID 34732716]; SP1 (IntAct/BioGRID) [PMID 35140242]; SPECC1 (IntAct) [PMID 28877994]; SPECC1L (IntAct) [PMID 28877994]; SPINT1 (IntAct) [PMID 28877994]; SPOP (BioGRID) [PMID 32905556]; SPTA1 (BioGRID) [PMID 16889989]; SPTAN1 (IntAct/HPRD) [PMID 16263121, 28877994]; SPTBN1 (IntAct) [PMID 28877994]; SQSTM1 (IntAct) [PMID 28877994]; SRC (IntAct) [PMID 28877994]; SREK1 (BioGRID) [PMID 33961781]; SRP19 (BioGRID) [PMID 35271311]; SRP68 (BioGRID) [PMID 35271311]; SRP72 (BioGRID) [PMID 35271311]; SRP9 (BioGRID) [PMID 35271311]; SRRM2 (IntAct) [PMID 28877994]; SRRT (IntAct) [PMID 28877994]; SRSF10 (BioGRID) [PMID 26186194, 33961781, 34316707]; SRSF5 (BioGRID) [PMID 33961781].
RPSA interacts with SSB (IntAct/BioGRID) [PMID 28877994, 33961781, 35271311]; SSR1 (IntAct) [PMID 28877994]; SSR4 (BioGRID) [PMID 22939629]; SSRP1 (IntAct) [PMID 15047060]; STARD10 (IntAct) [PMID 28877994]; STAU1 (BioGRID) [PMID 36232890]; STAU2 (BioGRID) [PMID 33961781]; STIP1 (BioGRID) [PMID 33239621]; STOML2 (IntAct) [PMID 28877994]; STON2 (IntAct) [PMID 28877994]; STRAP (IntAct) [PMID 28877994]; STUB1 (IntAct) [PMID 28877994]; STX3 (IntAct) [PMID 28877994]; SUGP1 (IntAct) [PMID 28877994]; SUGT1 (IntAct) [PMID 28877994]; SURF6 (BioGRID) [PMID 33961781]; SYNCRIP (IntAct/BioGRID) [PMID 22863883, 28877994]; SYNJ1 (IntAct) [PMID 28877994]; SYNPO (IntAct) [PMID 28877994]; TALDO1 (IntAct) [PMID 28877994]; TARDBP (IntAct/BioGRID) [PMID 20020773, 28877994]; TAX1BP1 (BioGRID) [PMID 33545068]; TBC1D2 (IntAct) [PMID 28877994]; TBC1D4 (IntAct) [PMID 28877994]; TBL1XR1 (IntAct) [PMID 28877994].
RPSA interacts with TBL2 (IntAct) [PMID 28877994]; TCEA1 (IntAct) [PMID 28877994]; TCOF1 (IntAct) [PMID 28877994]; TCP1 (BioGRID/HPRD) [PMID 16263121, 22939629]; TENT4B (BioGRID) [PMID 33961781]; TFAP2A (IntAct) [PMID 24835590]; TFCP2 (BioGRID) [PMID 31501420]; TFG (IntAct) [PMID 28877994]; TFRC (IntAct) [PMID 28877994]; TGM2 (HPRD) [PMID 16212417]; THAP12 (BioGRID) [PMID 33961781]; THG1L (IntAct) [PMID 28877994]; THOC6 (IntAct) [PMID 28877994]; TIMM50 (IntAct) [PMID 28877994]; TINF2 (IntAct/BioGRID) [PMID 21044950]; TJP1 (IntAct) [PMID 28877994]; TJP2 (IntAct) [PMID 28877994]; TJP3 (IntAct) [PMID 28877994]; TLE2 (BioGRID) [PMID 37689310]; TLX1 (IntAct/BioGRID) [PMID 35140242]; TMEM43 (IntAct) [PMID 28877994]; TMOD1 (IntAct) [PMID 28877994]; TMOD3 (IntAct) [PMID 28877994]; TMPO (IntAct) [PMID 28877994]; TNIP2 (BioGRID) [PMID 27609421].
RPSA interacts with TNKS1BP1 (IntAct) [PMID 28877994]; TNPO1 (IntAct) [PMID 15047060]; TNRC6A (IntAct) [PMID 28877994]; TNRC6B (IntAct) [PMID 28877994]; TOM1 (IntAct) [PMID 28877994]; TOMM40 (IntAct) [PMID 28877994]; TOP1 (BioGRID) [PMID 24981860]; TOP3B (BioGRID) [PMID 35748872]; TP63 (IntAct/BioGRID) [PMID 20085233]; TPM1 (IntAct) [PMID 28877994]; TPM3 (HPRD) [PMID 16263121]; TRIB3 (BioGRID) [PMID 18276110]; TRIM25 (IntAct/BioGRID) [PMID 22810585, 29117863]; TRIM28 (IntAct/HPRD) [PMID 16212417, 28877994]; TRIM31 (BioGRID) [PMID 34650049]; TRIM4 (BioGRID) [PMID 35843886]; TRIM67 (BioGRID) [PMID 36215168]; TRIOBP (IntAct) [PMID 28877994]; TSC2 (IntAct/BioGRID) [PMID 21653829]; TSR1 (BioGRID) [PMID 22863883, 26186194, 33961781, 35271311]; TTF1 (BioGRID) [PMID 33961781]; TUBA1A (IntAct) [PMID 15047060]; TUBA1B (IntAct) [PMID 28877994]; TUBB (IntAct) [PMID 15047060]; TUFM (IntAct) [PMID 28877994].
RPSA interacts with TWF1 (IntAct) [PMID 28877994]; TWF2 (IntAct) [PMID 28877994]; U2SURP (BioGRID) [PMID 26186194, 33961781]; UACA (IntAct) [PMID 28877994]; UBA1 (HPRD) [PMID 16263121]; UBA52 (IntAct) [PMID 25901680, 29143818]; UBB (IntAct) [PMID 15047060, 28877994]; UBE2M (BioGRID) [PMID 28581483]; UBE2O (BioGRID) [PMID 36273042]; UBE2U (IntAct) [PMID 19549727]; UBE3A (IntAct) [PMID 29426014]; UBL4A (BioGRID) [PMID 23246001]; UBXN1 (IntAct) [PMID 28877994]; UFL1 (BioGRID) [PMID 32807901]; UNC45A (IntAct) [PMID 28877994]; UQCRC2 (BioGRID) [PMID 26344197]; USE1 (IntAct) [PMID 19369418]; USP2-AS1 (BioGRID) [PMID 36359803]; USP5 (IntAct) [PMID 28877994]; USP7 (IntAct) [PMID 28877994]; UTP23 (IntAct/BioGRID) [PMID 26186194, 28514442, 33961781]; UTP3 (BioGRID) [PMID 33961781]; VCAM1 (IntAct/BioGRID) [PMID 19738201, 22623428]; VCL (BIND/IntAct) [PMID 15163412, 28877994]; VCP (IntAct) [PMID 28877994].
RPSA interacts with VDAC1 (IntAct) [PMID 15047060]; VDAC2 (IntAct/BioGRID) [PMID 15047060, 22939629]; VDAC3 (IntAct) [PMID 15047060]; VHL (BioGRID) [PMID 21942715]; VIL1 (IntAct) [PMID 28877994]; VIM (IntAct) [PMID 15047060]; VIRMA (BioGRID) [PMID 29507755]; VPS26A (IntAct) [PMID 28877994]; VPS37B (IntAct) [PMID 28877994]; VTA1 (IntAct) [PMID 28877994]; WDR1 (IntAct) [PMID 28877994]; WDR18 (IntAct) [PMID 28877994]; WDR5 (IntAct/BioGRID) [PMID 28877994, 33022573]; WDR74 (BioGRID) [PMID 33961781]; WDR76 (BioGRID) [PMID 25817432, 31353912]; WDR77 (IntAct/BioGRID) [PMID 28877994, 28977470]; WDR82 (IntAct) [PMID 28877994]; WFS1 (IntAct) [PMID 32814053]; WWP1 (BioGRID) [PMID 35264565]; WWP2 (BioGRID) [PMID 31048545]; XPO1 (BioGRID/HPRD) [PMID 16263121, 26673895]; XRCC1 (IntAct) [PMID 28877994]; XRCC5 (IntAct) [PMID 28877994]; XRCC6 (IntAct/BioGRID) [PMID 22863883, 28877994]; XRN1 (IntAct) [PMID 28877994].
RPSA interacts with XRN2 (IntAct) [PMID 28877994]; YAF2 (BioGRID) [PMID 27684187]; YAP1 (IntAct/BioGRID) [PMID 28877994, 31501420]; YBX1 (IntAct/BioGRID) [PMID 15047060, 28514442, 28877994, 33961781]; YES1 (IntAct) [PMID 28877994]; YTHDF1 (BioGRID) [PMID 33961781]; YWHAE (IntAct) [PMID 28877994]; YY1 (BioGRID) [PMID 24981860]; ZBED1 (IntAct) [PMID 28877994]; ZBTB1 (BioGRID) [PMID 24657165]; ZBTB11 (BioGRID) [PMID 26186194, 33961781]; ZC3H18 (BioGRID) [PMID 29298432]; ZC3H8 (BioGRID) [PMID 33961781]; ZC3HAV1 (BioGRID) [PMID 33961781]; ZCCHC3 (IntAct) [PMID 28877994]; ZCRB1 (IntAct/BioGRID) [PMID 26186194, 28514442, 33961781]; ZDHHC18 (BioGRID) [PMID 30658672]; ZDHHC23 (BioGRID) [PMID 30658672]; ZNF121 (IntAct/BioGRID) [PMID 26186194, 28514442, 33961781]; ZNF146 (BioGRID) [PMID 26186194]; ZNF16 (BioGRID) [PMID 33961781]; ZNF335 (IntAct/BioGRID) [PMID 26186194, 28514442, 33961781]; ZNF358 (IntAct/BioGRID) [PMID 26186194, 28514442, 33961781]; ZNF512 (BioGRID) [PMID 33961781]; ZNF574 (IntAct/BioGRID) [PMID 26186194, 28514442, 33961781].
RPSA interacts with ZNF629 (BioGRID) [PMID 26186194]; ZNF703 (IntAct) [PMID 28877994]; ZNF746 (BioGRID) [PMID 25315684]; ZNF768 (BioGRID) [PMID 26186194]; ZNF777 (IntAct/BioGRID) [PMID 26186194, 28514442]; ZRANB1 (BioGRID) [PMID 35944360].
RPSA is in a complex with FAU (IntAct/CORUM) [PMID 14681386, 14681455, 15883184, 25901680, 30075139]; RACK1 (IntAct) [PMID 14681455, 25901680, 30075139]; RNA18S5 (IntAct) [PMID 14681455, 25901680, 30075139]; RPL10 (CORUM) [PMID 14681386]; RPL10A (CORUM) [PMID 14681386]; RPL11 (CORUM) [PMID 14681386]; RPL12 (CORUM) [PMID 14681386]; RPL13 (CORUM) [PMID 14681386]; RPL13A (CORUM) [PMID 14681386]; RPL14 (CORUM) [PMID 14681386]; RPL15 (CORUM) [PMID 14681386]; RPL17 (CORUM) [PMID 14681386]; RPL18 (CORUM) [PMID 14681386]; RPL18A (CORUM) [PMID 14681386]; RPL19 (CORUM) [PMID 14681386]; RPL21 (CORUM) [PMID 14681386]; RPL22 (CORUM) [PMID 14681386]; RPL23 (CORUM) [PMID 14681386]; RPL23A (CORUM) [PMID 14681386]; RPL24 (CORUM) [PMID 14681386]; RPL26 (CORUM) [PMID 14681386]; RPL27 (CORUM) [PMID 14681386]; RPL27A (CORUM) [PMID 14681386]; RPL28 (CORUM) [PMID 14681386]; RPL29 (CORUM) [PMID 14681386].
RPSA is in a complex with RPL3 (CORUM) [PMID 14681386]; RPL30 (CORUM) [PMID 14681386]; RPL31 (CORUM) [PMID 14681386]; RPL32 (CORUM) [PMID 14681386]; RPL34 (CORUM) [PMID 14681386]; RPL35 (CORUM) [PMID 14681386]; RPL35A (CORUM) [PMID 14681386]; RPL36 (CORUM) [PMID 14681386]; RPL36A (CORUM) [PMID 14681386]; RPL37 (CORUM) [PMID 14681386]; RPL37A (CORUM) [PMID 14681386]; RPL38 (CORUM) [PMID 14681386]; RPL39 (CORUM) [PMID 14681386]; RPL4 (CORUM) [PMID 14681386]; RPL41 (CORUM) [PMID 14681386]; RPL5 (CORUM) [PMID 14681386]; RPL6 (CORUM) [PMID 14681386]; RPL7 (CORUM) [PMID 14681386]; RPL7A (CORUM) [PMID 14681386]; RPL8 (CORUM) [PMID 14681386]; RPL9 (CORUM) [PMID 14681386]; RPL9P7 (CORUM) [PMID 14681386]; RPL9P8 (CORUM) [PMID 14681386]; RPLP0 (CORUM) [PMID 14681386]; RPLP1 (CORUM) [PMID 14681386].
RPSA is in a complex with RPLP2 (CORUM) [PMID 14681386]; RPS10 (IntAct/CORUM) [PMID 14681386, 14681455, 15883184, 25901680, 30075139]; RPS11 (IntAct/CORUM) [PMID 14681386, 14681455, 15883184, 25901680, 30075139]; RPS12 (IntAct/CORUM) [PMID 14681386, 14681455, 15883184, 25901680, 30075139]; RPS13 (IntAct/CORUM) [PMID 14681386, 14681455, 15883184, 25901680, 30075139]; RPS14 (IntAct/CORUM) [PMID 14681386, 14681455, 15883184, 25901680, 30075139]; RPS15 (IntAct/CORUM) [PMID 14681386, 14681455, 15883184, 25901680, 30075139]; RPS15A (IntAct/CORUM) [PMID 14681386, 14681455, 15883184, 25901680, 30075139]; RPS16 (IntAct/CORUM) [PMID 14681386, 14681455, 15883184, 25901680, 30075139]; RPS17 (IntAct/CORUM) [PMID 14681386, 14681455, 15883184, 25901680, 30075139]; RPS18 (IntAct/CORUM) [PMID 14681386, 14681455, 15883184, 25901680, 30075139]; RPS19 (IntAct/CORUM) [PMID 14681386, 14681455, 15883184, 25901680, 30075139]; RPS2 (IntAct/CORUM) [PMID 14681386, 14681455, 15883184, 25901680, 30075139]; RPS20 (IntAct/CORUM) [PMID 14681386, 14681455, 15883184, 25901680, 30075139]; RPS21 (IntAct/CORUM) [PMID 14681386, 14681455, 15883184, 25901680, 30075139]; RPS23 (IntAct/CORUM) [PMID 14681386, 14681455, 15883184, 25901680, 30075139]; RPS24 (IntAct/CORUM) [PMID 14681386, 14681455, 15883184, 25901680, 30075139]; RPS25 (IntAct/CORUM) [PMID 14681386, 14681455, 15883184, 25901680, 30075139]; RPS26 (IntAct/CORUM) [PMID 14681386, 14681455, 15883184, 25901680, 30075139]; RPS27 (CORUM) [PMID 14681386]; RPS27A (IntAct/CORUM) [PMID 14681386, 14681455, 15883184, 25901680, 30075139]; RPS28 (IntAct/CORUM) [PMID 14681386, 14681455, 15883184, 25901680, 30075139]; RPS29 (IntAct/CORUM) [PMID 14681386, 14681455, 15883184, 25901680, 30075139]; RPS3 (IntAct/CORUM) [PMID 14681386, 14681455, 15883184, 25901680, 30075139]; RPS3A (IntAct/CORUM) [PMID 14681386, 14681455, 15883184, 25901680, 30075139].
RPSA is in a complex with RPS4X (CORUM) [PMID 14681386, 15883184]; RPS4Y1 (CORUM) [PMID 14681386]; RPS5 (IntAct/CORUM) [PMID 14681386, 14681455, 15883184, 25901680, 30075139]; RPS6 (IntAct/CORUM) [PMID 14681386, 14681455, 15883184, 25901680, 30075139]; RPS7 (IntAct/CORUM) [PMID 14681386, 14681455, 15883184, 25901680, 30075139]; RPS8 (IntAct/CORUM) [PMID 14681386, 14681455, 15883184, 25901680, 30075139]; RPS9 (IntAct/CORUM) [PMID 14681386, 14681455, 15883184, 25901680, 30075139]; UBA52 (CORUM) [PMID 14681386].